Organism: Mus musculus
Source: miEAA, miRBase Seed family mature

microRNAs (1):
mmu-miR-6921-3p

microRNA set: GACUACU
